Phenotype: absent clitoral bone
Species: Mus musculus
Database: Mouse Genome Informatics, Mammalian Phenotype annotations of single-gene genotypes
Description: absence of the unique bone located in the clitoris of most mammals except humans
Identifier: MP:0011850
Synonyms: absent baubellum; absent os clitoridis; absent os clitoris
Parent terms: is a abnormal clitoral bone morphology

Genes whose perturbation gives this phenotype (1):
- Gata5 (GATA binding protein 5): Gata5<tm1Eno>/Gata5<tm1Eno> PMID:10866681
